Organism: Homo sapiens
Source: Gene Ontology annotations
Aspect: biological process
Evidence codes: IDA direct assay; IEA electronic annotation

Genes annotated directly (2):
- MT3 (metallothionein 3): involved in, IEA
- HP (haptoglobin): involved in, IDA PMID:19740759

GO term: negative regulation of hydrogen peroxide catabolic process
Any process that stops, prevents or reduces the frequency, rate or extent of hydrogen peroxide catabolic process.
Identifier: GO:2000296
Synonyms: negative regulation of H2O2 catabolic process; negative regulation of hydrogen peroxide breakdown; negative regulation of hydrogen peroxide catabolism; negative regulation of hydrogen peroxide degradation
Parent terms: is a negative regulation of catabolic process; is a negative regulation of hydrogen peroxide metabolic process; is a regulation of hydrogen peroxide catabolic process
Regulates: negatively regulates hydrogen peroxide catabolic process
